Transcription factor: forkhead
Caenorhabditis elegans, WormCat

Genes (14):
unc-130, fkh-5, gldi-3, fkh-3, pha-4, fkh-8, let-381, fkh-4, fkh-10, fkh-7, C34B4.2, fkh-9, fkh-6, fkh-2
